tachykinin receptor activity
Mus musculus, Gene Ontology annotations

Combining with a tachykinin neuropeptide and transmitting the signal across the membrane by activating an associated G-protein.

Identifier: GO:0004995
Parent terms: is a neuropeptide receptor activity
Child terms with annotated genes: substance P receptor activity (1); substance K receptor activity (1); neuromedin K receptor activity (1)
Aspect: molecular function
Evidence codes: IBA biological aspect of ancestor; IEA electronic annotation; ISO sequence orthology

Genes annotated directly (3):
- Tacr3 (tachykinin receptor 3): enables, IEA; IBA; ISO
- Tacr1 (tachykinin receptor 1): enables, IEA
- Tacr2 (tachykinin receptor 2): enables, IEA
